Organism: Schizosaccharomyces pombe
Source: PomBase single-locus phenotype annotations

Genes whose perturbation gives this phenotype (3):
- cam1 (calmodulin): cam1-F116 (amino_acid_mutation, Not assayed or wild type, Western blot assay) PMID:2690071
- cdc42 (Rho family GTPase Cdc42): cdc42-mCherry-SW (fusion_or_chimera, Not assayed or wild type, Western blot assay) PMID:41855172
- par1 (serine/threonine protein phosphatase PP2A regulatory subunit B-56 Par1): par1delta (deletion, Western blot assay) PMID:32361273

Phenotype: increased protein degradation during nitrogen starvation
A cellular process phenotype in which the occurrence of protein degradation is increased when the cell is subject to nitrogen starvation.
Identifier: FYPO:0002277
Synonyms: increased protein breakdown during nitrogen starvation; increased protein catabolic process during nitrogen starvation; increased protein catabolism during nitrogen starvation; increased protein degradation during nitrogen depletion; increased protein degradation during nitrogen deprivation
Parent terms: is a increased protein degradation; is a abnormal protein degradation during nitrogen starvation
